Organism: Homo sapiens
Source: Harmonizome dataset Pathway Commons Protein-Protein Interactions
Set type: interacting protein
Association: protein-protein associations from low-throughput or high-throughput protein-protein interaction data
Measurement: association by data aggregation

Genes (1):
RLBP1

Set: DHRS9
dehydrogenase/reductase (SDR family) member 9. This gene encodes a member of the short-chain dehydrogenases/reductases (SDR) family. The encoded protein has been identified as a moonlighting protein based on its ability to perform mechanistically distinct functions. This protein demonstrates oxidoreductase activity toward hydroxysteroids and is able to convert 3-alpha-tetrahydroprogesterone to dihydroxyprogesterone and 3-alpha-androstanediol to dihydroxyprogesterone in the cytoplasm, and may additionally function as a transcriptional repressor in the nucleus. Alternative splicing results in multiple transcript variants. [provided by RefSeq, Jan 2014] (NCBI Entrez Gene Database, 10170)
Link: http://www.ncbi.nlm.nih.gov/gene/10170
